Transcription factor: ZNF646 (zinc finger protein 646)
Species: Homo sapiens
Database: ChEA3 tissue library, ovary
Content: genes co-expressed with the factor in samples of this tissue

Co-expressed genes (300):
RP11-429A20.2, AC073551.1, RPL7P35, RP11-476C8.2, DHX30, MS4A4E, AC019178.2, DUSP7, FOXI2, TBC1D13, KRT18P15, GPR52, DHX37, TMEM220, HLFP1, TAAR3P, RBM22P13, OR2T11, SIGLEC30P, RP11-618I10.4, CFL1P5, RPL32P35, SETP6, ARL6IP1P2, RP11-790I12.6,
MAPK6P2, RP11-472I20.6, IL3, RP11-38O14.5, IFIT6P, RP11-571M6.15, FGGY, GRHL3, RP11-618N24.1, FRG2LP, AC009967.3, CIROZ, PLA2G4B, G6PC2, RP11-680L20.1, AC018463.4, UGT1A12P, AC013429.5, RP11-697H10.1, MRPL57P8, RP11-35N6.6, CECR2, FCN3, RP11-545G3.2, RP11-151H2.3,
RP11-324H7.1, RP11-488C13.1, ACOD1, FAM90A11, RPL17P17, RP11-345P4.6, ZNF583, RP11-114M5.1, SMYD1, LRRC46, GLT1D1, TEX29, MTND5P2, CTA-246H3.8, ADAM3A, AC016582.2, RP11-110J1.2, CTD-2104P17.1, RP11-404G16.2, BOLL, TUBB8P6, ZNF596, TPT1P5, PHB1P7, RP11-10A2.1,
PKD1L2, RP11-325E5.4, U47924.6, SKP1P1, ST13P2, CPHL1P, FYTTD1P1, C3orf22, EIF5AP4, METTL15P1, AC002069.5, NHP2P1, KRT18P9, GJB7, PHB1P2, APOC4, FAM227B, CTC-359D24.3, CLVS1, RP11-346C16.1, LRRFIP1P1, PRR18, VPS26B, CAPN3, CH17-53B9.2,
AC005477.1, HMGN1P14, CARD14, IVL, MYL6BP1, GSC, TUBG2, PLAC9, FAM174B, CKMT2, UBE2D3P1, TNPO1P1, SAR1AP1, ART4, AC004953.1, BIVM-ERCC5, AMDHD1, OR6J1, LRRC63, CSRNP3, NEK2P4, DLEC1, ILDR2, RCBTB2, PHACTR2P1,
RPSAP21, TPCN2, RPL5P5, DLL4, AGGF1P1, RPS4XP8, WDR86, RP5-1000K24.2, GPR37, MYO18A, CFL1P3, RP11-1221G12.2, MAPK6P4, FLJ42102, RP1-292B18.1, ZSCAN22, MTND4P16, PCYOX1L, UBXN8, CEP19, COX20, PLCD1, RPL18P10, RP4-816N1.8, ERICH5,
ZNF324B, GADD45G, CCND2P1, TMEM161B, CD48, NEUROD6, FTOP1, MIXL1, RPL7AP34, ZFAT, ENOSF1, MT1B, RBP5, RP11-532F6.2, SCGB2B2, XXBAC-BPG116M5.17, USP17L10, TMEM130, RP11-308D16.2, GGA1, MTATP8P1, GOLGA6L5P, OPA3, GATD1, BOLA2P2,
FOXO3B, ZNF417, AC062016.3, DCAF8L1, SLCO1B7, AKAP7, PLD5, FAM20A, DRD1, CTD-3105H18.16, ITIH2, ARHGAP30, CACNA2D4, NME2P1, LRSAM1, SLC17A2, GOT2P3, IDUA, TLE5, ABCG5, GLULP3, FBP1, RP11-318A15.7, ZNF70, SLC35D4,
CMTR1, SAA4, NCAPGP1, UROC1, CCL14, ADAMTS7P4, LILRA4, MTND4P26, RP11-10O17.1, YWHAQP5, ANKRD7, HLA-DRB7, TGFBRAP1, RASA4DP, RP11-1023L17.2, RP11-293B20.2, KRT18P36, DNAJC30, CLDN5, ADAMTSL2, PA2G4P1, GRAMD4P8, GS1-21A4.2, RAD9A, DMGDH,
ADM2, LAG3, KDM4B, NAT2, DTX2, RPTOR, SLC41A2, SRARP, TRGC1, GPR146, MINAR2, PRR34, HSCB, AKR1C4, HDAC4, NEIL1, LDHAL6A, EHMT1, FRG1JP, GPER1, RP1-164F3.8, KLHL34, EXTL3, GOT2P2, TSC2,
VEZF1P1, FAM151A, ATP6V0A1, NR3C2, LLGL1, AC004386.4, VSIG1, PSMD10P1, GEMIN2, AL358113.1, FETUB, CHST12, TMEM116, ENOX1, AC098614.2, SSC5D, NOTCH3, PCDHA8, VASH1, NEU4, NOTCH1, ACACB, GP1BA, NISCH, CNN2P1,
KLHL7, BICRA, TSPAN9, THEM4, MARK2, CEP250, PPP2R3B, GOT2, RPTN, MTCO3P13, CPB2, F2RL3, COX6B1P3, RP3-355L5.3, GNPTG, DMWD, RP11-1212A22.1, RP11-6L6.2, ZBTB12, SLC60A2P1, SNHG33, LCK, HSD17B13, RP11-615I2.3, ADAM3B
